Set: NCI-H1155
Species: Homo sapiens
Database: Harmonizome dataset COSMIC Cell Line Gene CNV Profiles
Set type: cell line
Association: gene-cell line associations by copy number variation of gene across cell lines
Measurement: copy number variation by microarray

Low copy number (6):
- RHD (Rh blood group D antigen)
- CFHR3 (complement factor H related 3)
- CFHR1 (complement factor H related 1)
- CES1P1 (carboxylesterase 1 pseudogene 1)
- ALG1L2 (ALG1 chitobiosyldiphosphodolichol beta-mannosyltransferase like 2)
- BTNL3 (butyrophilin like 3)
